Organism: Gallus gallus
Source: Gene Ontology annotations
Aspect: biological process
Evidence codes: IEA electronic annotation

Genes annotated directly (1):
- ERBB4 (erb-b2 receptor tyrosine kinase 4): involved in, IEA

Further genes annotated to more specific terms (2):
SPTBN1, TIGD5

GO term: central nervous system morphogenesis
The process in which the anatomical structure of the central nervous system is generated and organized. The central nervous system is the core nervous system that serves an integrating and coordinating function. In vertebrates it consists of the brain and spinal cord. In those invertebrates with a central nervous system it typically consists of a brain, cerebral ganglia and a nerve cord.
Identifier: GO:0021551
Parent terms: is a anatomical structure morphogenesis; part of central nervous system development
Child terms with annotated genes: central nervous system formation (2)
